NCI-H2030
Homo sapiens, Harmonizome dataset GDSC Cell Line Gene Expression Profiles

disease: adenocarcinoma; non-small cell lung cancer (lung primary) (Cell Line Ontology, CLO_0008041)

Set type: cell line
Association: gene-cell line associations by differential expression of gene across cell lines
Measurement: gene expression by microarray

High expression (145):
- LANCL1 (LanC like glutathione S-transferase 1)
- NDUFB3 (NADH:ubiquinone oxidoreductase subunit B3)
- CKLF (chemokine like factor)
- NR2E3 (nuclear receptor subfamily 2 group E member 3)
- CPS1-IT1 (CPS1 intronic transcript 1)
- NIT1 (nitrilase 1)
- NDUFS2 (NADH:ubiquinone oxidoreductase core subunit S2)
- COL4A3 (collagen type IV alpha 3 chain)
- FHOD1 (formin homology 2 domain containing 1)
- DDX19A (DEAD-box helicase 19A)
- FGB (fibrinogen beta chain)
- CFLAR (CASP8 and FADD like apoptosis regulator)
- SDHC (succinate dehydrogenase complex subunit C)
- AP2B1 (adaptor related protein complex 2 subunit beta 1)
- STAT3 (signal transducer and activator of transcription 3)
- PPOX (protoporphyrinogen oxidase)
- PARD6A (par-6 family cell polarity regulator alpha)
- NDUFB1 (NADH:ubiquinone oxidoreductase subunit B1)
- FGG (fibrinogen gamma chain)
- PSORS1C1 (psoriasis susceptibility 1 candidate 1)
- ZKSCAN3 (zinc finger with KRAB and SCAN domains 3)
- FGA (fibrinogen alpha chain)
- GYS2 (glycogen synthase 2)
- SF3A3 (splicing factor 3a subunit 3)
- BMP5 (bone morphogenetic protein 5)
- CXXC1 (CXXC finger protein 1)
- GPR37 (G protein-coupled receptor 37)
- NOP10 (NOP10 ribonucleoprotein)
- GLA (galactosidase alpha)
- BABAM2 (BRISC and BRCA1 A complex member 2)
- CYP24A1 (cytochrome P450 family 24 subfamily A member 1)
- DNAJC17 (DnaJ heat shock protein family (Hsp40) member C17)
- PSMB5 (proteasome 20S subunit beta 5)
- PDLIM5 (PDZ and LIM domain 5)
- DYNC1H1 (dynein cytoplasmic 1 heavy chain 1)
- PDE1A (phosphodiesterase 1A)
- NR4A2 (nuclear receptor subfamily 4 group A member 2)
- RAB5C (RAB5C, member RAS oncogene family)
- TRIM27 (tripartite motif containing 27)
- CPS1 (carbamoyl-phosphate synthase 1)
- RAB11A (RAB11A, member RAS oncogene family)
- TUBG2 (tubulin gamma 2)
- NMB (neuromedin B)
- DPM3 (dolichyl-phosphate mannosyltransferase subunit 3, regulatory)
- FOXC2 (forkhead box C2)
- LRP10 (LDL receptor related protein 10)
- FTO (FTO alpha-ketoglutarate dependent dioxygenase)
- TAGLN2 (transgelin 2)
- P3H4 (prolyl 3-hydroxylase family member 4 (inactive))
- PECR (peroxisomal trans-2-enoyl-CoA reductase)
- TRPC4 (transient receptor potential cation channel subfamily C member 4)
- IGFBP4 (insulin like growth factor binding protein 4)
- DNAI1 (dynein axonemal intermediate chain 1)
- MLX (MAX dimerization protein MLX)
- ADAT1 (adenosine deaminase tRNA specific 1)
- CRLF2 (cytokine receptor like factor 2)
- ASPSCR1 (ASPSCR1 tether for SLC2A4, UBX domain containing)
- DOCK5 (dedicator of cytokinesis 5)
- PFDN2 (prefoldin subunit 2)
- GCHFR (GTP cyclohydrolase I feedback regulator)
- NPLOC4 (NPL4 homolog, ubiquitin recognition factor)
- CHEK2 (checkpoint kinase 2)
- COL4A4 (collagen type IV alpha 4 chain)
- ERCC3 (ERCC excision repair 3, TFIIH core complex helicase subunit)
- PITPNC1 (phosphatidylinositol transfer protein cytoplasmic 1)
- LGSN (lengsin, lens protein with glutamine synthetase domain)
- ASCC1 (activating signal cointegrator 1 complex subunit 1)
- FKBP10 (FKBP prolyl isomerase 10)
- TK2 (thymidine kinase 2)
- NOL3 (nucleolar protein 3)
- TUBG1 (tubulin gamma 1)
- SPG7 (SPG7 matrix AAA peptidase subunit, paraplegin)
- PIGF (phosphatidylinositol glycan anchor biosynthesis class F)
- OGFRL1 (opioid growth factor receptor like 1)
- FXYD7 (FXYD domain containing ion transport regulator 7)
- RYR3 (ryanodine receptor 3)
- ANGPTL4 (angiopoietin like 4)
- COASY (Coenzyme A synthase)
- PSMB3 (proteasome 20S subunit beta 3)
- USP36 (ubiquitin specific peptidase 36)
- PDE8A (phosphodiesterase 8A)
- BMP6 (bone morphogenetic protein 6)
- FBXO31 (F-box protein 31)
- MT1X (metallothionein 1X)
- HSD17B8 (hydroxysteroid 17-beta dehydrogenase 8)
- UFC1 (ubiquitin-fold modifier conjugating enzyme 1)
- CCHCR1 (coiled-coil alpha-helical rod protein 1)
- APOA2 (apolipoprotein A2)
- CNNM1 (cyclin and CBS domain divalent metal cation transport mediator 1)
- KYNU (kynureninase)
- FGD6 (FYVE, RhoGEF and PH domain containing 6)
- ITGA10 (integrin subunit alpha 10)
- TBC1D19 (TBC1 domain family member 19)
- AHSA1 (activator of HSP90 ATPase activity 1)
- PLLP (plasmolipin)
- KIAA0586 (KIAA0586)
- MT1H (metallothionein 1H)
- UBL4A (ubiquitin like 4A)
- CHST7 (carbohydrate sulfotransferase 7)
- RXFP3 (relaxin family peptide receptor 3)
- UPK1A (uroplakin 1A)
- PLS3 (plastin 3)
- GTPBP6 (GTP binding protein 6)
- SHCBP1 (SHC binding and spindle associated 1)
- GRB14 (growth factor receptor bound protein 14)
- CTPS2 (CTP synthase 2)
- GABARAPL2 (GABA type A receptor associated protein like 2)
- MEAK7 (MTOR associated protein MEAK7)
- TAP2 (transporter 2, ATP binding cassette subfamily B member)
- MT2A (metallothionein 2A)
- RPE (ribulose-5-phosphate-3-epimerase)
- DDAH2 (DDAH family member 2, ADMA-independent)
- HCFC1R1 (host cell factor C1 regulator 1)
- BPNT1 (3'(2'), 5'-bisphosphate nucleotidase 1)
- KLRC4 (killer cell lectin like receptor C4)
- SNUPN (snurportin 1)
- PPBP (pro-platelet basic protein)
- CREM (cAMP responsive element modulator)
- DOCK4 (dedicator of cytokinesis 4)
- HYAL3 (hyaluronidase 3)
- SNRPG (small nuclear ribonucleoprotein polypeptide G)
- CFDP1 (chromatin remodeling protein CFDP1)
- MTX1 (metaxin 1)
- SRP14 (signal recognition particle 14)
- RMDN3 (regulator of microtubule dynamics 3)
- ELANE (elastase, neutrophil expressed)
- CCL2 (C-C motif chemokine ligand 2)
- PTP4A1 (protein tyrosine phosphatase 4A1)
- DHTKD1 (dehydrogenase E1 and transketolase domain containing 1)
- PPT2 (palmitoyl-protein thioesterase 2)
- CENPN (centromere protein N)
- NCSTN (nicastrin)
- TTC31 (tetratricopeptide repeat domain 31)
- PRORP (protein only RNase P catalytic subunit)
- SERF2 (small EDRK-rich factor 2)
- BRD7 (bromodomain containing 7)
- B4GALT3 (beta-1,4-galactosyltransferase 3)
- TNFSF12 (TNF superfamily member 12)
- HMGN4 (high mobility group nucleosomal binding domain 4)
- BBS4 (Bardet-Biedl syndrome 4)
- KIAA0319 (KIAA0319)
- PLOD2 (procollagen-lysine,2-oxoglutarate 5-dioxygenase 2)
- OSGIN1 (oxidative stress induced growth inhibitor 1)
- MPV17 (mitochondrial inner membrane protein MPV17)
- CYP4F11 (cytochrome P450 family 4 subfamily F member 11)

Low expression (137):
SMARCA4 RPL35 PEBP1 PUDP ZNF510 NAAA TEX10 DPYS TXK UBAC1 SIX5 ZNF134 DNAJB1 ZNF250 IARS1 ACTL7A TOMM20 WWC3 RPUSD2 ZNF266 ZNF551 GDF11 RAB28 IKZF1 OGA
SERPINA1 ECH1 TASP1 RPAIN HSDL2 SLC30A9 DNAJA1 CAMSAP1 FASTKD5 SMURF1 NPEPPS TLK2 CAMK4 CARTPT ALOX5 U2AF1 CDK8 MBNL2 HNRNPA0 TSKS GTF3C5 PMPCA TBL1X STAP2 EGR2
TFB2M OSBPL9 GSDME DEFA6 APOBEC3G FUBP3 GPALPP1 ENTPD3 SULT1A3 DYRK4 ECPAS ATP9B DPM2 ACSL5 MAK DNAJB6 TRIP6 LILRP2 ELP1 EGR3 GREM1 IQCB1 ESR2 TBC1D15 SNCG
RALGPS2 SURF2 MAEA LOC157562 MTRF1 HTR5A PIGG SNAPC4 NXT1 CNMD RNF138 GP1BA ABCB7 TRAPPC8 UGT2A1 MDK CTNNA2 CHCHD7 ZFP30 GAPVD1 UGT1A10 ADIPOR2 NPAT PSMF1 TNFRSF4
ZNF133 SARDH DLGAP1 OPA1 RHCG RIOK3 SNRPB2 SHMT1 LILRB2 H3C3 CCL7 ETNK2 APOA1 TSPAN31 SIGLEC15 SENP5 ZNF639 SH3GLB2 MMP25 ZNF10 FCAR CRNKL1 TPP2 ADGRV1 ZNF189
APOD FBXL4 DHRS7B MRPS31 HCAR3 FBXW2 REV1 CDKL5 MRPL20 KRT84 PSAT1 ZNF529
